Factor: NR4A1 (nuclear receptor subfamily 4 group A member 1) (part 3 of 4)
Species: Homo sapiens
Database: GTRD 20.06
Method: at least one ChIP-seq meta-cluster of the factor in the promoter, -1000 to +100 bp from the transcription start site

Bound genes, continued:
RNU6ATAC, PSMD11, RNVU1-26, CGAS, IARS2, SLC39A8, ENSG00000260537, EEF1D, AP000911.1, MARCHF2, PIK3R2, ENSG00000280221, ZNF266, GAS7, FEM1A, PMS1, CLTC, GIMAP2, SCAF11, BTN2A2, ZKSCAN5, EEF1AKMT3, AL139424.1, AC079305.3, GRPEL1,
HOXD3, DOK2, LRP5, ENSG00000274430, DDX31, ARHGEF19, VPS29, MOCS3, DCPH1, AC084864.1, TPGS1, PTPN13, ZBTB49, STAT4-AS1, AP000233.2, SIN3A, EDEM3, ANPEP, MAP3K10, TMEM116, GMPR2, NME1, ENSG00000225173, DNAAF8, NCOA7,
ENTPD1-AS1, FLNB, SNRPD1, ERVK3-1, LGALS9, LOC105376805, IFNGR2, PWWP2A, VWA8, ATXN7L3, DTWD2, MRPL11, PPA1, MNX1, SEMA5B, ECI1, WNK4, CRK, SIK3, AL133467.2, MAPK8IP3, APBB1, HMBOX1, KIF23, ZNF562,
PIGN, ENSG00000279227, H1-10, PSMD14, LAPTM5, SPAST, SEPTIN7-DT, STX10, ACSF3, ENSG00000263020, PLA2G6, ARRDC4, IMPG1, TRIM44, XKR9, NDUFA7, LINC01322, PIN1, RPS17, AC079384.1, PFKL, ENSG00000234426, MIR4757, TBC1D10A, SH3RF2,
PPIP5K2, COQ7, LIPG, VGLL4, SMG7-AS1, CORO1C, ENSG00000256643, RNVU1-15, PRR14, DCTN4, LZIC, CBX1, ADAMTSL4, NDUFA6, CNOT4, ZNF3, SFMBT1, PSRC1, PRUNE1, SYNGR1, RAB27A, TLN1, NSUN7, LINC01562, MAU2,
GNAL, CYB5D1, PCK2, CLEC12A, TTC13, ENSG00000267475, LAIR1, LIN54, GNB1L, HAS2, NDUFA13, SCRIB, YBX1, NVL, PAIP2, MIR320A, TXNDC15, ATE1, DOP1B, ENSG00000260774, RNVU1-2, KANSL1L, NUP85, ENSG00000269588, BUB1B,
STX4, XPO7, FARS2, SERAC1, HSP90AB1, ENSG00000224505, EIF3E, CERS3, SLC30A6-DT, ATL2, BNIP2, SECISBP2L, PGAP2, ENSG00000226853, LAMTOR1, MXD3, SNHG15, EPS8, RPL19, THAP7, NFYB, MIR4482, SCRN3, ENSG00000177337, RANBP9,
LHPP, ENSG00000244879, SLC35A1, CHD1L, PLK4, SLC60A2, NUP50-DT, CIC, GMFB, ENSG00000245526, PPP6R3, MED13, CLCN3, FUT8, ODAD1, MAN2A1, AP003973.2, TM2D3, CDC27, POP4, MOB3A, ENSG00000224063, ZFP91, RPL6, MS4A6A,
PGP, AAMDC, GGA1, SLC25A14, DCTN2, PTGES3, PRORP, ZNF444, IRF2-DT, SEMG1, GID8, TMEM230, YARS2, KHSRP, GSN, TAFA2, ABCA11P, E2F3, AC009097.4, NBPF11, RNU5F-1, FUOM, ATAD1, NKRF, ENSG00000226944,
ACSS2, ZFP36L2, FAM111A-DT, ACOX1, TPRKB, EIF2AK3-DT, IL18R1, LOC93429, HMGN4, NMNAT1, PPFIA4, SCYL3, DENND2B, ANKRD13C, TUBGCP3, RPL10P15, DAAM1, XRN2, TLCD3A, ENTREP2, GLRX5, Z99572.1, RAI14, SLC25A29, MAP3K6,
AC015802.4, MRPL34, PPIB, ZFAT, INO80B, MEIS2, TPRG1, H2BC10, LAMTOR3, AHI1, CGRRF1, GNL3, SLC7A5P1, PPP2CA, ZBTB4, DNLZ, DUSP3, MIR4531, CRKL, ENSG00000236617, RNF13, COG7, AOX2P, RPS9, COIL,
ENSG00000236318, DPY19L1, FABP5P3, AC074327.1, SDHAF1, RELL1, RAD9A, NEK1, GRIPAP1, SIRT7, MIR200C, IFITM2, TAOK3, ANAPC15, SYNGR4, ISL1, CENPQ, TOMM6, AC145207.7, TAB1, PRPSAP1, CIDEB, ITGA9-AS1, FGF21, DTX4,
MLLT1, PDGFRA, B4GALT4, TCOF1, BRMS1, CDKAL1, SLC48A1, AC079598.1, ICA1L, KCTD1, CDK2AP1, AL450003.1, MAML3, NDUFS4, SAFB, MORC2, DNAJB1, H2AC4, ENSG00000237139, GOLIM4, MIR193BHG, POGZ, ENSG00000267282, NDUFB3, TRAPPC8,
RRAS, NDUFB1, DIAPH1, GGNBP2, RBFA, ILF3, PAQR4, UQCRC1, CAPRIN2, AFG2B, TLE1, SEMA3D, PARVG, ATG3, HSPB9, ZNF34, CST9, SSBP1, DNAL1, AC114271.1, RNA5SP283, RDH5, SCAT2, DCXR-DT, ARHGAP25,
PDE4D-AS1, ERLIN2, KANK4, AL450468.1, ENSG00000257488, INO80, ENSG00000150526, SNRNP70, OTULIN, SGMS1, TMEM43, CDC45, ENSG00000283549, RRP15, RPL5, ARL6IP1, ENSG00000213060, PANK2, TBX3, LAMP3, TRIP4, AC124283.1, TNFAIP1, SLC6A19, ENSG00000239569,
AC093503.1, LACTB2, EEF1A1, BMPR1B, PLAGL2, GCA, RNU6-883P, UBA52, GFY, FGD3, ZNF548, INTS6, UBE2V1, DOT1L, SMAGP, LOC105376892, UQCC2, GSTA4, MIR4422HG, CCAR1, FHL1, GUF1, AP2A1, ENSG00000253186, FAM151B,
ELL, YBEY, PYGM, KDM7A, EIF4H, MON2, KCTD4, BCAT1, OXNAD1, ARFGAP1, TNIP2, LEPROTL1, HEXB, MIR7155, MLLT3, NHP2, GPATCH8, AC110285.5, CHILL1, IRF2BPL, S1PR4, NRAS, SHC4, AKAP1, AC018761.2,
SCAMP4, FADS2, AF127936.1, FBXW8, ENSG00000248993, ATP5F1A, MTNAP1, MRTFA, PTPN11, SPATS2L, TBL2, CCL24, MYO15B, SGK1, ARMC2, PCGF1, ZC3H13, MAF1, CCT6B, COPS5, PPP1R3D, ERBB3, ENSG00000253819, ZNF671, CRYBB2P1,
ZFAND2A, CCDC194, TMEM232, MYOZ1, PPP6R2, HERPUD1, ENSG00000272657, BRWD1, AC112220.2, DNAI7, EXOSC2, TBC1D10B, SIRT1, TBC1D13, RRBP1, DGKZ, MIGA1, ENSG00000274322, ENSG00000261071, ENSG00000262660, PGAP3, PCSK6-AS1, FMNL2, SYAP1, AFG3L2,
TMEM273, GLS, GTF2H4, SUGT1P4-STRA6LP-CCDC180, ZNF18, KBTBD6, SRF, PDE7A, ENSG00000245750, NFKB2, MAFA, ENSG00000237797, EVL, ENSG00000251209, WASHC2A, SCAF8, OSER1-DT, MRPL30, HNMT, RPL17P41, IFT38, IFT46, ECSIT, EIF2B4, CENPS-CORT,
UTP15, ZKSCAN4, UBALD2, CEBPA, ALG9, ERGIC3, EP400, ATAD3B, AC093249.2, LMAN2L, IST1, CFLAR, CDK11B, KDM5B, PPP1R13L, FAM222A, ZNF180, ENSG00000244301, STEAP2, UVSSA, ENSG00000268849, MYCBPAP, GATAD2A, MUS81, CUL2,
SLC9B1, RNVU1-21, RAB18, RN7SL346P, RPL39, H3P42, ENSG00000260209, CNTD1, AC005342.1, NIT2, RSF1, ZNF747, ARL3, MYL6B-AS1, BLOC1S2, EHD3, SEMG2, ENSG00000262728, METTL25B, GMCL1, TJP3, ZC3H6, KCTD2, WDR81, FGFBP2,
TIMM44, SCAP, ETFDH, STYK1, CDHR3, ARPC2, ST3GAL5, YIPF7, ENSG00000227508, HSPA8, ITGB3BP, ATP8A1, ENSG00000251317, MIR153-1, FBXO41, ENSG00000242244, CMTM2, ZNF212, SPATS2, TXNL1, EMC7, AC084876.1, MFN1, RAB33B, ZNF84-DT,
RPS25, SUV39H2, TPI1, TMBIM4, RNF10, SNORD1C, PARL, ARHGEF2-AS2, LIMD2, CIAO2B, ENSG00000188002, AD000671.3, U47924.1, RCAN3, PPCDC, TAF2, SKP1, ENSG00000235494, AKAP7, DAP3, DOC2A, ZNF484, GATAD2B, AC010761.5, PPM1B,
SNORA78, C12orf76, GYPB, PPOX, DCAF11, HEATR5A, AC011726.3, DHFR2, ACY1, TMA7B, ENSG00000196605, SNORD27, ENSG00000235369, AC093512.1, SNRPF, TNFSF13B, STK25, PLEKHJ1, GALNT12, XPOT, TM4SF1-AS1, NRM, SLU7, NDUFS2, ENSG00000261459,
ANO10, RPS10P3, COA5, ENSG00000242337, SNAI3-AS1, OSBP2, POLR1H, ENSG00000237460, SAP30BP, USP14, MEST, TM7SF2, ANKHD1-DT, NDUFB6, TNRC6B, SPOCD1, ATG12, GHR, PTK2, AL160291.1, ALKBH3, APP, TMEM62, EIF3G, CMBL,
FBXO45, COX4I1, MGC16275, DPM1, DPP9, AC008735.1, RNF24, AL121820.2, SNORA73A, GTPBP2, PRPF6, ENSG00000225185, RND2, KIAA1586, SH2D3C, C19orf47, ENSG00000271849, YTHDF3, GORAB-AS1, STXBP5-AS1, TP53BP1, CNTRL, LIMA1, SPRY1, ZNF599,
IPO4, ENSG00000277444, USP22, CCDC149, PKIB, CBR4, KAT7, AC013726.1, AC004054.1, ENSG00000198106, CD82, ACAA2, MIA2-AS1, PPFIBP2, SH3GL1, CDK2, ENSG00000223508, ENSG00000253549, SLC26A10P, ZRANB2-DT, PTPN23, MNS1, PPIL4, COL6A4P1, SCAT8,
DAPK3, HEXA-AS1, ZFYVE26, RAPGEF1, LOC101060000, ZNF529, LINC03050, IL16, ARHGAP27, TAF6, WDFY2, CEBPE, TFEC, AL627171.1, FBP1, FEN1, ENSG00000144785, DUSP22, FBXO34-AS1, ENSG00000213160, PLPPR2, VAMP4, MRPS6P1, SOD1, ZNF461,
TMEM242, EIF3H, TPT1, VPS4B, SP3, LENG1, INPP4A, ARFGEF2, AC011498.1, ZNF675, NOL8, ENSG00000267228, AC009403.2, CSTF3-DT, CCDC61, MFAP1, LINC02593, BLOC1S1, H2AC11, SNHG26, RNU6-708P, HOXA9, ACTR3B, FANCE, GIMAP8,
LINC00506, FRAT2, TRIM38, ENSG00000283117, TNRC6C, WDR4, CFAP251, TLR1, DDX55, NHLRC3, ANP32B, SLC24A1, TOR1AIP1, PPM1D, PHKG2, ANAPC5, SYS1, VPS37B, AC008686.1, TNXB, CFAP96, PURA, GAR1, CLIP1, SLC35B2,
MIR3680-2, FAF1, ENSG00000261067, HSD11B1L, HECW2, ITGA3, PPP1R15B, ENSG00000275294, GGA3, SNORA24, FBXO43, VCP, RNVU1-31, ENSG00000115239, MCM10, AC093424.1, FKBP1A, LOC100996660, MRPL18, SDS, NSA2, HNRNPA0, TBCK, MED14, CPM,
BBS10, C10orf90, NDUFA10, RACGAP1, ENSG00000215838, SLC28A3-AS1, CLPX, PAN2, TMIGD2, SERPINE2, SEC61A1, POLDIP3, EBNA1BP2, MBTPS2, OXER1, BAZ2B, MALT1, ENSG00000280194, QKI, EMC1, AC067852.3, BCAS3, ZBTB7C, DAGLB, SNHG11,
ITGB8, GCNT2P1, ENSG00000228737, NUCB1, TRPC4AP, KANSL2, SNHG8, AC006111.1, ENSG00000273189, ENSG00000254333, ZHX1, DENND4A, DCDC1, LUC7L, OGDH, MYL6, SLC38A2, ENSG00000272853, SNORA50C, ZNF644, CWF19L2, SLC25A22, LINC02569, VWA8-AS1, CT62,
ATXN7, EPHB4, ANKRD40, WASF1, LOC124900560, ENSG00000228430, NRL, ENSG00000235214, TESK2, WASHC2C, LRIG3-DT, HSPA5-DT, ATP5F1C, RSU1, DMTF1, ABRAXAS1, HEBP1, NDRG1, FKBP7, TEX14, GOLGB1, SDHD, MIR23A, CHCHD10, BHLHE40,
TSC22D4, PRAME, GTPBP8, LINC02644, SIRT6, B3GALT9, TWSG1, ADAM22, ENSG00000275406, ENSG00000124224, NEMP2, COX17, NUP42, SNORD60, WHAMM, Z82244.2, BBX, C17orf75, HIP1, AC111194.1, RABEP1, AL359710.1, ENSG00000278973, ATP2A2, FANCD2,
CPXM1, LOC105372480, AQP4-AS1, DYNC1LI2, DTX3L, LMNA, ICAM1, RN7SL525P, PICK1, TMEM200A, ANTKMT, AC044849.1, ENSG00000269032, FGD2, BAZ2A, FXN, NRBP1, MTF1, SBNO1, ALKBH2, AC007950.2, WT1-AS, FARS2-AS2, ZNF200, FOXRED2,
BAG1, CS, ENSG00000267278, DNPEP, ERV3-1, UROD, PPP3CB, LINC02453, STK32C, WRNIP1, DNAJC9, TIMM10, NDUFC2, MASTL, HID1, ERI2, SLC2A9-AS1, AL161668.1, N4BP2, LINC00662, RBM15-AS1, C5orf34, SLCO5A1, AL662844.4, RNA5SP146,
LARS2, TSPAN14, MRPL33, ENSG00000225506, CAPN7, PRIM2, RNF7, MIR3124, GAS5, RNMT, PRKN, ZNF410, PRKAG2, ENSG00000235945, ATP5F1E, EEFSEC, MS4A14, RPL30, ACSBG2, NLRX1, ENSG00000254699, ENSG00000251015, GINS4, SAMD4B, ZNF692-DT,
ZFYVE19, AC087239.1, ARL4D, ZNF691, ZAR1L, COA6, FBH1, NELFA, ADAMTS7P4, ASNSD1, FOXN3, SIL1, AC135279.4, AC068025.1, PFDN4, ATP5MF, AC110769.2, RFC4, CDC123, UBE3C, IMPA1, AL049780.2, MRPL3, AL122008.1, AC084125.3,
SLC35A3, ENSG00000250061, RNASE4, PGBD2, MPDU1, WDR89, DENND6B, ATXN2L, TSGA10, TYSND1, SRP68, CPNE2, ENSG00000239944, UBE2F, EMSY, YIF1A, SLC43A3, TMEM129, PSTK, GALNT10, LINC03009, FAN1, LASP1, ENSG00000256206, ENSG00000255508,
UBE2E1, S100A11, CLN6, RPL38, SNHG12, GLUD1P3, ENSG00000279035, PFKFB3-AS1, ZNF426-DT, NR2C2, DUSP12, ENSG00000272645, ENSG00000281584, ENSG00000234076, ZBTB9, ATP6V1F, SEPTIN7P13, PDE4C, TNFRSF11A, ARHGEF1, TXNIP, PPIH, CHCT1, SRRM5, SNHG17,
RALB, BUD23, CHRM3-AS2, SERPINH1, DGKE, NFKBIB, PPIG, ZNF230-DT, TMEM128, ZNF687, HSPA4, POLD1, HNRNPF, CUEDC2, OXLD1, ENSG00000237301, ZNF189, ENSG00000242242, ABI3BP, ZNF697, MRPS6, CYB561D2, YPEL5, SYT7, AC005224.1,
MRPL38, ENSG00000279344, RAB11B, CLDN12, MSRB2, TXNDC9, LINC01176, VAMP1, GCDH, GIN1, PLEK, SETD3, UBE2N, BAG6, WDR75, DBIL5P, AC112219.2, NNT, AC004637.1, LOC124905134, MEPCE, ATOSB, BORCS5, APBA3, ENSG00000230385,
HECTD3, SAMSN1, GPR141, TIMM22, LEKR1, ARSK, RPS3A, CACYBP, ENSG00000167774, ENSG00000244061, CSNK1E, GPNMB, PXN-AS1, SLC35F2, CCDC88B, TMX2-CTNND1, SCAMP5, GPR107, HAGH, GOSR1, DGCR8, SFR1, AC139530.1, RNVU1-4, MAT2B,
RPGR, AC006299.1, AC098850.2, ENSG00000257065, PHLDA1, TYW5, OAZ2, SMCR8, SNORA13, TMEM65, AGPS-DT, RIPOR1, TRIM46, ZNF790, C9orf85, PMEL, CCL4L2, RBM15, AC068189.1, EVI5, ENSG00000228801, EPB41L2, EIF6, SNRPD3, AC131235.3,
TRPC2, CTNND1, TTC28, MMP16, MOK, ENSG00000232104, ENSG00000225365, HEMK1, IGFL2-AS1, DUS2, CROT, POGLUT2, MIR6853, NBR1, MAPK1IP1L, ENSG00000169093, RAB11FIP3, PAOX, NR1H2, SMARCAD1-DT, RPPH1, RASA2-IT1, CHIC2, ENSG00000228175, NDUFAF4,
YWHAQ, DBT, ADAT3, CCRL2, AC105924.1, TMED7-TICAM2, RBM39, GALT, C8orf76, ENSG00000272195, ZDHHC5, STT3A-AS1, SMIM35, BIN3, SLC4A1AP, ENSG00000258101, MED29, BANF1, KLHL22, ENSG00000248682, IRAG1, H4C11, ZMIZ2, SLC68A2P, ENSG00000119812,
IL1RN, RHOC, CYFIP1, PTPN1, MLLT6, HERPUD2-AS1, AC119427.1, PIK3CG, MRPL58, PDCD4, SAMTOR, ALDH1A2, MIR3912, SCFD1, ZNF276, TBC1D8, REST, SCLT1, DNAJB6, SNX12, ENC1, AC008494.3, PITPNA-AS1, BTNL8, CTR9,
DNAAF10, AC145285.3, ABCG1, AC073842.2, SMCHD1, ENSG00000256646, METTL8, ARHGEF11, MACO1, TYW1B, CNOT9, ENSG00000280444, BAX, ARPC5, RILPL2, ADPRHL1, CCNYL1, TRBC2, SLC7A6OS, ENSG00000220643, ADAMTS8, CCNL2, STK40, SPG21, RNY1,
MAP4, SOCS4, TWF2-DT, NFAT5, RN7SKP276, ENSG00000280215, LMO7, CDADC1, RNPEP, ENSG00000236352, ENSG00000256028, YWHAH, CNP, LOC124900430, MAP4K3-DT, LMNTD2, ANAPC13, RUNX1T1, CCDC136, RSPH1, PITPNM3, MTHFD2L, STK4, LY9, MAP3K20,
ARHGAP26, DGUOK, ENSG00000281760, RPL23AP79, RP9P, CD27-AS1, DNA2, TMED2, TGM5, TRAPPC4, TRAPPC6A, AVIL, CYP2C8, YKT6, ENSG00000251301, TNFRSF21, BACC1, CCDC66, ZNFX1, SACK1D, ISY1-RAB43, ENSG00000236008, MRPL19, MAPT, MBTPS1,
TRNAU1AP, TMEM219, UBE2I, EPC1-AS1, SPACA6, HOXA6, LPP, UBA5, SIK2, NASP, KDM4D, AC011815.1, MICAL2, IL21R, SMARCB1, KIF15, MKRN2, ENSG00000267658, RPL32P27, GSDMC, ISG20L2, EPS8L1, AGPAT1, GRAMD2B, TTL,
RFX5, PPP1R15A, NFKBIL1, ENSG00000279019, FAM161A, MAP2K3, NKTR, XYLT1, NDFIP2, MGAT4B, ENSG00000225885, PDE4A, SOCS7, PPAT, DDC, MAZ, SH3BGR, GPR6, KLHDC4, ARK2N, AC020659.2, EOGT, ING4, PSMB5, DNAJA4,
DDX59, CAMKK2, KLF13, SMCO4, CIRSR, ENSG00000280155, ZNF485, DNAI4, RALA, PUS10, FBXL13, UNG, TRIP10, CRBN, CALM2, ACTA2, CNOT3, ENSG00000248668, HOXA5, CDC37L1-DT, OOEP, LMBRD2, ENSG00000197912, AC084871.1, ENSG00000234703,
KIAA1958, CNIH1, ZNF146, ZNF184, SDC1, SERPINA1, HDAC2, GGH, CCDC6, CPSF7, LOC105375924, ZNF561, KIF1B, RAD51B, GALNT5, ADARB2, CCNT1, PHF13, CSGALNACT2-DT, ZBTB17, LINC01363, ENSG00000182621, KPNB1-DT, HSPE1, ENSG00000230155,
NBR2, NUDT13, KCTD14, TMIGD3, IFT140, NQO2-AS1, DAZL, EXO1, SHLD3, SNHG19, EPHA3, MYNN, SPESP1, FAM149B1, PTGS2, HENMT1, LOXL2-AS1, LOC117779438, PPP2CB, GABPB1, ZNF561-AS1, CFAP298, ZBED8L, CPA6, APP-DT,
SPPL3, ENSG00000279691, RPS16, AC100778.3, CYP51A1-AS1, KRI1, LOC105371083, RPS6, OXA1L, SLC7A11, ZNF579, SIGLEC17P, MIR4645, RGL2, MXI1, ZNF134, TAP2, JSRP1, BZW2, SLC1A5, ENSG00000273998, ENSG00000266865, ANAPC10, DNAH7, ZSCAN30,
ULBP1, ENSG00000255136, GPR82, ATP6V1G2-DDX39B, GSTO1, ENSG00000264772, DPYSL2, FAM222B, CORO7, SNORD118, NUDCD1, LMNB1, ENSG00000259943, ERH, SLC35F5, BKGD, ENSG00000227959, RHNO1, C1QB, ENSG00000261884, FXR1, VPS37A, RACK1, RARG, SEC22A,
INKA2, PDE6D, TRBV25-1, CSNK2A1, GNG2, CRYBG1, SHARPIN, TRCR1, AL136181.1, TNS2-AS1, PMVK, UBE3B, ENSG00000227775, TMEM138, CLSTN3, WDR11, NKX3-2, DZANK1, FCER1G, RPSAP31, CRY2, PHAF1, ARB2A, HYCC1, ACTR3C,
DDX20, RPS6KA1, LINC00467, GTF3C3, SYP, PKIG, MCTS2, SLC4A4, PAK1IP1, CASD1, SSR3, PRKAR1A, ENSG00000258999, MYBPC1, C15orf40, SGTA, BET1, IMMT, TTC17, TOR4A, PMF1, ENSG00000271538, RBM17, C1orf35, AC105137.2,
ENSG00000269921, PDIA4, CDC14B, FAM216A, MRPL40, SLC25A51, H2AZ2, CDC73, PHPT1, POM121C, LINC00968, LETM1, PHF21A, LOC100506235, CCSER1, CALU, ASB6, RFT1, SARNP, ATP6AP1, NDUFA12, LRRC8B, SLC9A1, AC145285.6, ENSG00000249599,
ALDH6A1, AL163953.1, LINC02026, HMGCR, DCTPP1, NUBPL, ENSG00000246334, LYN, KDM5A, ENSG00000275871, RRP7BP, CTDSPL2, LOC102724446, RPL36A-HNRNPH2, CCDC163, TTC14, AL139384.2, LOC105373496, IKZF4, AC011466.1, INTS6-AS1, EXOC8, TMEM168, MIR155HG, SLC39A9,
FEZ2, SLC37A3, GGPS1, SMC5, P2RX4, RAB3D, HSPA2-AS1, SLC25A32, DGAT1, LDAH, RGS14, AC023790.2, GDPD1, PPP4R3A, LOC124902629, NUF2, SUGP1, DHX16, MRPS17, FAM110A, ABI2, NUDT1, AP000786.1, FCMR, LRRC27,
KDM4A, GANC, AC135166.1, ZNF252P, PRR15, MIRLET7IHG, ZNF614, CPSF1, LACTB, PFKFB3, LDHB, MIR4783, XTBD1, SH3BP5, HADH, MIR762HG, AC096920.1, ENSG00000214106, GATAD1, PPP2R3C, PMS2, TRMT1L, NFIA-AS1, MAPKAPK2, AL136368.1,
FAM3D, NAGA, LINC00113, LINC01036, PAIP1, ENSG00000267059, AC024651.2, CAND1, RWDD2B, SVIP, VAC14, JAG1, AZIN1, NPAT, AC025442.1, AP001160.3, HCG27, AC090229.1, COX6C, SLC60A1, RRS1, AC242426.3, AL590302.1, WDR70, C12orf57,
MAP4K1, EZH1, AP001412.1, SUCO, SCUBE1, RAB3GAP1, RAMAC, ZNF555, ZNF230, DARS1-AS1, RAD51AP2, CAPZA1, SNAPC2, GTF3C2, ENSG00000257477, QPCTL, RN7SL93P, SATB2, CLDN7, CNGA1, TOP1MT, DPY30, AL136361.1, WRAP53, METTL15,
CDC50A, ORC3, CDK5, ZNF211, FAM171B, MIR4425, RAB40C, GCC2, SAMD9L, ENSG00000253603, ABHD3, ENSG00000233797, UBR5, LOC101927702, OTULIN-DT, SNORD17, AL138995.1, ARPC4-TTLL3, NOC3L, ENSG00000260479, ZC3H12A, RN7SKP192, OS9, AC079834.2, PRMT3,
OSBPL9, MEF2D, MAPKAPK3, PMS2P4, HAVCR2, PCCA, CDON, ZNF823, BCL7B, AC010201.1, GTSF1, ENSG00000187695, TAB3, TMEM127, ESYT2, RAB5IF, SYNE3-AS1, ABTB2, ENSG00000228265, GCC1, CALML4, LRRCC1, GLIPR1L2, EPS15-AS1, EP300-AS1,
YWHAZ, RPL7L1, C2CD2L, ENSG00000224647, INCENP, ESF1, APBA2, NSMCE2, CHMP1B, AC079447.1, NCBP1, TFAM, TSSK6, SMIM26, PAPOLA, FDXR, AC016831.1, CFAP20, ENSG00000244619, HSCB, IFI27, UBN1, RNU6-163P, DHRS4, ENSG00000267375,
ELMO3, NUBP1, WDR7, ASF1A, ADRB1, ATP6V0D1, PRSS35, ADRM1, GNL3L, MTRR, NFX1, TBC1D30, METTL25, GNL1, DYNLL1, DDX51, E4F1, OTUD3, P4HB, C6orf89, ENSG00000254687, TMEM30A-DT, PPP5C, AMACR, RPA3,
SDCCAG8, CCDC14, ZNF487, PDXK, MMP19, LRPPRC, PPM1J, AC125613.1, SIGLEC15, LINC01485, KIF3B, SAXO2, ZNF267, NUTF2, ENSG00000231881, ARFIP1, TAF15, PET117, GPATCH4, CRYZ, ENSG00000178734, SUZ12, CETN3-AS1, MKS1, TAF10,
KLHDC2, GATM, PDE8A, MED18, SNORD42B, ENTPD3-AS1, COX5BP2, PLEKHF2, ST8SIA1, AP001628.1, HSPA9, MRPL15, PMFBP1, SECISBP2, XIAP, AC074050.2, MIR4706, ZNF169, SNRPD2, KPNA2, CCDC71, HMGB3P22, CDNF, HNRNPA3, LINC03235,
ENSG00000224032, ENSG00000213904, MEF2C-AS1, ENSG00000259953, H4C2, LINC02541, BTF3, SAP30, NIT1, RLF, STAT6, ANXA4, AC105105.1, AP001189.5, SLC30A7, ZNF827, MIR6068, GPALPP1, ZNF654, C10orf88, CSK, ZNF165, TMEM87A, TOLLIP-DT, OPA1,
C3orf80, MTRF1L, CKS1B, CMPK1, CDKN2D, PIGU, AP003419.2, MRM3, TEX22, ENSG00000258790, RUSC1, ENSG00000235910, DPY19L4, TMEM267, SLCO2B1, TRIM25, ENSG00000111780, ENSG00000203709, UBE2Q1, RXRB, ZNF852, RN7SL653P, PDK2, H3P3, CAB39L,
H3C12, WDFY3, PHF20L1, TNFRSF10B-AS1, AP001046.1, ARL2, CSMD1, NSL1, ZNF324B, VSIG10, RPS2, LGALS8, SLC8A2, LGALS8-AS1, SUMO2, ENSG00000230138, FBXL9P, DNAJC9-AS1, ENSG00000259867, HPS5, BHLHE41, IGFL4, KRABD5, OSBPL8, GALNT3,
TBC1D19, RN7SL832P, RAI1, ENSG00000274760, AL118558.3, RGS12, ENSG00000262294, SMIM5, SPEF2, SCAT1, YWHAG, ENSG00000232963, ENSG00000271361, MTA2, ERP44, TMEM259, PNKP, TREX2, EIF2D, ALKBH5, LOC101927608, DENND10, AC108134.2, ENSG00000239523, DTD1,
ENSG00000225138, DDX19A-DT, ENSG00000248925, BTK, ENSG00000275908, ETV2, FRS2, ENSG00000254979, LOC124903667, ZNF436-AS1, AC025465.1, CSTF3, UBP1, CDC42SE2, SELENOI, ENSG00000228848, SSR2, FDXACB1, APOO, ZNF263, ZNF317, ARPC3, HOXA10-HOXA9, RESF1, EPHA1,
IFT56, SLC41A1, ASH1L, TNFRSF10A-DT, ZSCAN5A-AS1, NORAD, ENSG00000260430, H2BC16P, KAT14, ATP2C1, RTRAF, ZNF501, APC2, ZDHHC14, MRPL36, PPRC1, LOC124906209, NCOA3, NFE2, SCARNA17, C12orf60, CEP57L1, AC025048.1, ENSG00000267395, RGL4,
CDC25C, AC104534.1, GUK1, INTS12, ANKRD11, HMGCS1, MIER3, R3HDM2, ENSG00000267858, GALNT7-DT, RAF1, RRP12, ENSG00000233117, CDC25A, TRMT61B, FAM76A, DDX1, NEK6, FOXO1, SFI1, RPL24, ZBTB25, TGFB3, ENSG00000257953, NSUN2,
LIN52, U2SURP, PLAC8, ENSG00000245904, RGS20, ENSG00000229989, PTX3, RAB8A, PRKDC, PER3, LIG1, PIGZ, GAPDH, RPL9, POLR2B, SLC3A2, PTPRS, AF107885.2, ENSG00000230658, MANEA-DT, NDUFAB1, S100A2, ENSG00000278773, MOB1A, FMNL1,
RN7SL275P, NDUFAF8, PON1, SPSB3, FAM162A, BARHL1, ATP6V0A1, ZNF608, SYNCRIP, C9orf43, TMEM18, SLF1, MSN, ENSG00000227160, IQCH, EIF3L, WDR31, MYCBP2, ENSG00000251682, GXYLT1, SEC31A, ENSG00000270344, ARHGEF7, WFDC3, ATXN1L,
AP001099.1, COX20, PELI3, ORC1, ZNF84, AL669970.2, KAT6B, TFRC, MVK, MAP3K3, PSME1, GOT1, CEP131, KMT5B, WIPF2, KLHL28, EIF3D, MIR4453HG, NAGPA, PIERCE2, ENSG00000244167, EED, CLK1, CSRP2, SRPK2,
ASCC2, MPPE1, SDAD1P1, TARS2, RPS24, FBXO4, AC016405.2, AMANZI, CNOT1, ENSG00000270711, ENSG00000257800, ENSG00000225098, FKBPL, PRDX1, RHOG, GNA15-DT, IL23R, GK, RHOBTB2-AS1, BEST1, AC134043.2, RPS7, ITGB1BP2, TUBGCP2, CFAP418,
NEDD9, MRFAP1L1, AP5M1, TLE2, CLDND1, ATG5, SIPA1L1, IBA57, PML, SNHG16, STAP1, PSMB1, NREP, PPP1R12C, SPATA17, KANSL3, DENND3-AS1, RGS18, GDF5, SHLD2, F12, ADAM10, AC006064.1, AC007881.3, SLC5A3,
HNRNPD, RSL24D1, ESCO2, COQ7-DT, TSTD2, GNAT1, BCCIP, ST7L, DENND3, BORCS7, RDH13, DCAF8, BSG, KCTD16, SSU72-AS1, CALM3, MYOM1, LRP3, PPFIA3, ATF6, H2AC7, TMEM229B, MPHOSPH10, NOL9, NDUFV2,
RBPMS-AS1, TRPM4, SNORA21, EIF1B, HIPK3, NIPSNAP2, ISOC2, ENSG00000249307, PCM1, ARMC8, SERPINB1, ATP11C, LINC02236, EME1, GRK6, SNRPE, FAM221A, SLC39A6, GEMIN7, AP4E1, ZNF696, ENSG00000253320, CATIP-AS1, CCNG2, PDE4DIPP6,
HARS2, XXYLT1, TM4SF19-AS1, UNC50, AC023509.3, RNA5SP21, ITPKB-IT1, BISPR, MYL4, CCDC47, PPME1, PRDX4, ENSG00000275198, USP47, PDLIM7, DMAC2, SNRPB, PRKCI, USP34, UGGT1, SLC2A1, EMP2, DUSP19, BCL10, SREK1,
SAR1B, USO1, ENSG00000266929, UFC1, TTC7A, MICOS10-DT, TMEM150A, CFAP58-DT, PINX1, CCT7, NUDT9, RFC1, ATP6V1G1, LINC02863, ENSG00000278400, CSNK1D, XRCC2, TMEM161B, ENSG00000259251, CENPW, FHL2, DDHD1-DT, RBM8A, TBCCD1, P4HTM,
ANKRD65, SERPINI1, TMEM141, PCSK1, MORF4L2, MIR4802, ORC2, CEP85L, SHLD1, ENSG00000223734, PI4K2A, IQCN, ZNF384, ZNF584, DNAJA2, CLASP2, ZBTB37, CACTIN, ENSG00000281311, SULT1C2, DHX36, DNAJB12, MAP4K4, DNAJC16, ENSG00000268173,
SLC38A1, ENSG00000255139, MED12L, KATNA1, NDUFA5, LARP1B, BLOC1S5, LINC02268, PLB1, RPS10-NUDT3, OAZ1, CIRBP, ENSG00000256632, MYSM1, LTB4R2, FERRY3, WASF2, AC114956.1, PCBD2, TASOR2, SLA2, HFM1, AC127024.2, ENSG00000214559, LGALS1,
ADAT1, RAD23B, CORO6, KIF26B, CRLS1, PFN4, CHST12, ENSG00000223847, LIF-AS2, PPP1R7, TPM1, PTP4A2, ZNF181, VPS8, H2AC6, PSMF1, IREB2, GON4L, SMNDC1, CD44, GPR137, RNU1-32P, UBXN2A, MSH4, CLN3,
RCC1, AC080013.5, SMAD5, ENSG00000269145, MCM3AP, AC100793.2, HELZ, B4GALT2, THAP7-AS1, CDCA2, DNAI1, NDUFAF7, PSPC1, FAH, DCAF8-DT, SCARNA4, SH3BP1, USP2-AS1, TMEM87B, LRRIQ3, AC005828.2, NAP1L4, CHD4, ZBTB35, BPI,
GPRC5D-AS1, ROCK1, ZNF674, SS18, NKD1, SPIDR, CDCA5, ASAH1, SPAG7, UTS2B, THSD4, SELENOT, NAA50, CDK5RAP2, PCBD1, MAPK3, MED13L, PIN1-DT, B2M, ENSG00000275811, IRX5, SF3A2, WASL-DT, ICAM2, EBAG9,
WDR5B, THEM6, CDKL1, ACBD4, RASSF2, U2AF2, SAMD8, ZNF695, BBLN, ENSG00000273537, MATR3, RBM42, PYM1, PIGV, MAPKAPK5-AS1, LYST, POLDIP2, B9D1, ENSG00000254091, NLRC4, RSRC1, HIST1H3C, LINC01339, ENSG00000100101, TTC1
